Organism: Homo sapiens
Source: DisGeNET, all sources
Class: Disease or Syndrome

Score 0.3 or more (6):
ATP1A2, CPS1, CYP2D6, GCG, OXT, TSHB

Score 0.1 to 0.3 (68):
CACNA1A, ACADM, ACAT1, ALDOB, APP, ASL, ASPA, ASS1, ATP7B, AUH, BCKDHA, BCKDHB, BRAF, BTD, SLC25A20, CPT1A, CPT2, CTNNB1, DBT, FBP1, GCDH, GCK, GK, HADHA, HADHB,
CFH, CFHR1, HLCS, HMGCL, HNF4A, INS, INSR, PDX1, IVD, KCNJ11, MC2R, MEN1, MMUT, NDUFS4, NOTCH3, OTC, PCCA, PCCB, PLAGL1, POLG, PRF1, RANBP2, SLC22A5, STAT3, ABCC8,
HNF1A, UCP2, KYNU, SLC7A7, EIF2AK3, SLC25A13, SLC25A15, TRDN, CFHR3, MCCC1, HYMAI, MCCC2, SLC19A3, NAXE, NAGS, MMAA, MMAB, ZFP57

Score below 0.1, mostly text-mined (4):
- ABCD2 (ATP binding cassette subfamily D member 2)
- APOE (apolipoprotein E)
- PRNP (prion protein (Kanno blood group))
- TTR (transthyretin)

Disease: Comatose
UMLS: C0009421
